Organism: Drosophila melanogaster
Source: Alliance of Genome Resources disease annotations
Evidence codes: IEA electronic annotation

Associated genes (1):
- Sap-r (Saposin-related): implicated via orthology, IEA based on PSAP (Hsa)

Disease: atypical Gaucher's disease due to saposin C deficiency
A Gaucher's disease that has material basis in compound heterozygous mutation in the PSAP gene on chromosome 10q22.1.
Identifier: DOID:0110961
Synonyms: atypical Gaucher disease due to saposin C deficiency; GDSAPC
Parent terms: is a Gaucher's disease
